# diabetes mellitus (part 1 of 2)

Organism: Homo sapiens
Source: Alliance of Genome Resources disease annotations
Further genes annotated only to more specific terms: 425
Evidence codes: IAGP association of genotype and phenotype; IDA direct assay; IEA electronic annotation; IEP expression pattern; IMP mutant phenotype

A glucose metabolism disease that is characterized by chronic hyperglycaemia with disturbances of carbohydrate, fat and protein metabolism resulting from defects in insulin secretion, insulin action, or both.

Associated genes (634):
- TREX2: marker via orthology, IEA based on Trex2 (Rno)
- INS: implicated, IDA PMID:20034470; IDA PMID:18451997; IMP PMID:19537357; 2 more
- CAPN10: marker via orthology, IEA based on Capn10 (Rno)
- MFN2: marker via orthology, IEA based on Mfn2 (Rno)
- BMP8A: implicated via orthology, IEA based on gbb (Dme)
- GCH1: marker via orthology, IEA based on Gch1 (Rno)
- SOAT2: implicated via orthology, IEA based on Soat2 (Rno)
- NPC1L1: marker via orthology, IEA based on Npc1l1 (Rno)
- KCNA5: marker via orthology, IEA based on Kcna5 (Rno)
- TF (transferrin): marker via orthology, IEA based on Tf (Rno)
- DRD2: marker via orthology, IEA based on Drd2 (Rno)
- MMP1: marker via orthology, IEA based on Mmp1 (Rno)
- ADRB3: marker via orthology, IEA based on Adrb3 (Rno)
- LGALS3: marker via orthology, IEA based on Lgals3 (Rno)
- G6PC1 (glucose-6-phosphatase catalytic subunit 1): marker via orthology, IEA based on G6pc1 (Rno)
- OGG1: marker via orthology, IEA based on Ogg1 (Rno)
- MIR126 (microRNA 126): marker, IEP PMID:27696070
- APOC3: marker, IEP PMID:2352345
- MIR222: marker via orthology, IEA based on Mir222 (Rno)
- HDAC2: marker via orthology, IEA based on Hdac2 (Rno)
- CEL: marker via orthology, IEA based on Cel (Rno)
- STAT5B: implicated via orthology, IEA based on Stat5b (Rno)
- PHKA1: implicated via orthology, IEA based on Phka1 (Rno)
- LRP2: marker via orthology, IEA based on Lrp2 (Rno)
- NTRK3: marker via orthology, IEA based on Ntrk3 (Rno)
- XDH: marker via orthology, IEA based on Xdh (Rno)
- PTGS2: marker via orthology, IEA based on Ptgs2 (Rno)
- HDAC4: marker via orthology, IEA based on Hdac4 (Rno)
- ACOT2: marker via orthology, IEA based on Acot2 (Rno)
- HPRT1: marker via orthology, IEA based on Hprt1 (Rno)
- PTEN: marker via orthology, IEA based on Pten (Rno)
- CDK9: marker via orthology, IEA based on Cdk9 (Rno)
- KCNE2 (potassium voltage-gated channel subfamily E regulatory subunit 2): marker via orthology, IEA based on Kcne2 (Rno)
- PLCB3 (phospholipase C beta 3): marker via orthology, IEA based on Plcb3 (Rno)
- NPY: marker via orthology, IEA based on Npy (Rno)
- KCNN4: marker via orthology, IEA based on Kcnn4 (Rno)
- UCP3: implicated, IDA PMID:17587402; IMP PMID:12079841 | marker via orthology, IEA based on Ucp3 (Rno)
- ABCG2: marker via orthology, IEA based on Abcg2 (Rno)
- ACE2 (angiotensin converting enzyme 2): marker via orthology, IEA based on Ace2 (Rno)
- CDKN1A: marker via orthology, IEA based on Cdkn1a (Rno)
- H6PD (hexose-6-phosphate dehydrogenase/glucose 1-dehydrogenase): implicated via orthology, IEA based on H6pd (Rno)
- CALD1: marker via orthology, IEA based on Cald1 (Rno)
- GMPS: marker via orthology, IEA based on Gmps (Rno)
- CTSC: marker via orthology, IEA based on Ctsc (Rno)
- COMT: implicated via orthology, IEA based on Comt (Rno)
- PSMB9: marker via orthology, IEA based on Psmb9 (Rno)
- MMP9: marker via orthology, IEA based on Mmp9 (Rno)
- NTRK2: marker via orthology, IEA based on Ntrk2 (Rno)
- SMAD1: marker via orthology, IEA based on Smad1 (Rno)
- FOXA3: marker via orthology, IEA based on Foxa3 (Rno)
- ACP1: implicated, IAGP PMID:8620937
- CASR: marker via orthology, IEA based on Casr (Rno)
- MAS1 (MAS1 proto-oncogene, G protein-coupled receptor): marker via orthology, IEA based on Mas1 (Rno)
- HMBS: marker via orthology, IEA based on Hmbs (Rno)
- SHBG: marker, IEP PMID:18346991
- GJD3: marker via orthology, IEA based on Gjd3 (Rno)
- RELA: marker via orthology, IEA based on Rela (Rno)
- LDLR: marker via orthology, IEA based on Ldlr (Rno)
- CBS: marker via orthology, IEA based on Cbs (Rno)
- MEF2C: marker via orthology, IEA based on Mef2c (Rno)
- BMAL1: implicated via orthology, IEA based on Bmal1 (Mmu) | marker via orthology, IEA based on Bmal1 (Rno)
- SERPINC1: implicated via orthology, IEA based on Serpinc1 (Rno)
- REG1A: implicated via orthology, IEA based on Reg1a (Rno)
- CX3CR1: marker via orthology, IEA based on Cx3cr1 (Rno)
- CAT: marker via orthology, IEA based on Cat (Rno)
- TPI1: marker via orthology, IEA based on Tpi1 (Rno)
- PTPRN: implicated via orthology, IEA based on ida-1 (Cel)
- FABP3: marker via orthology, IEA based on Fabp3 (Rno)
- DRD1: marker via orthology, IEA based on Drd1 (Rno)
- MT1L: marker via orthology, IEA based on Mt1a (Rno), Mt2 (Rno)
- SLC9A1: implicated via orthology, IEA based on Slc9a1 (Rno)
- CCK: implicated via orthology, IEA based on Cck (Rno)
- NOS3: marker via orthology, IEA based on Nos3 (Rno)
- SLC28A2: implicated via orthology, IEA based on Slc28a2 (Rno)
- CCNA2: marker via orthology, IEA based on Ccna2 (Rno)
- IFNAR1: implicated via orthology, IEA based on Ifnar1 (Rno)
- SLC2A1: marker, IEP PMID:10022440 | marker via orthology, IEA based on Slc2a1 (Rno)
- FOXO3: implicated via orthology, IEA based on daf-16 (Cel) | marker via orthology, IEA based on Foxo3 (Rno)
- MEF2A: marker via orthology, IEA based on Mef2a (Rno)
- UGT2B17: marker via orthology, IEA based on Ugt2b1 (Rno)
- HMOX1: marker via orthology, IEA based on Hmox1 (Rno)
- GJA5: implicated via orthology, IEA based on Gja5 (Rno)
- ATP2A1: marker via orthology, IEA based on Atp2a1 (Rno)
- SERPINE1: implicated via orthology, IEA based on Serpine1 (Rno)
- UGT2B15 (UDP glucuronosyltransferase family 2 member B15): marker via orthology, IEA based on Ugt2b1 (Rno)
- ADORA1: implicated via orthology, IEA based on Adora1 (Rno)
- APOC2: marker, IEP PMID:2352345
- CAV1: marker via orthology, IEA based on Cav1 (Rno)
- BDH1: marker via orthology, IEA based on Bdh1 (Rno)
- TSC2: marker via orthology, IEA based on Tsc2 (Rno)
- IRS1: marker via orthology, IEA based on Irs1 (Rno)
- KHK: marker via orthology, IEA based on Khk (Rno)
- SLC2A14: marker via orthology, IEA based on Slc2a3 (Rno)
- MT-ND4L: implicated, IAGP PMID:7603516
- VIM: marker, IEP PMID:27411924
- CCND3: marker via orthology, IEA based on Ccnd3 (Rno)
- SOX2: marker via orthology, IEA based on Sox2 (Rno)
- CALCA: marker via orthology, IEA based on Calca (Rno)
- REG1B (regenerating family member 1 beta): implicated via orthology, IEA based on Reg1a (Rno)
- KCNMB1: marker via orthology, IEA based on Kcnmb1 (Rno)
- CXCL12: marker via orthology, IEA based on Cxcl12 (Rno)
- BMPR2 (bone morphogenetic protein receptor type 2): marker via orthology, IEA based on Bmpr2 (Rno)
- FGF2: marker via orthology, IEA based on Fgf2 (Rno)
- ADRB1: marker via orthology, IEA based on Adrb1 (Rno)
- F3: marker, IEP PMID:9212353; IEP PMID:8914465
- IGFBP3: marker via orthology, IEA based on Igfbp3 (Rno)
- HCN2: marker via orthology, IEA based on Hcn2 (Rno)
- ATG7: marker via orthology, IEA based on Atg7 (Rno)
- SSTR5 (somatostatin receptor 5): marker via orthology, IEA based on Sstr5 (Rno)
- KDR: marker via orthology, IEA based on Kdr (Rno)
- GGT3P: marker via orthology, IEA based on Ggt1 (Rno)
- AGTR2: marker via orthology, IEA based on Agtr2 (Rno)
- NR1H4: marker via orthology, IEA based on Nr1h4 (Rno)
- JAK3: marker via orthology, IEA based on Jak3 (Rno)
- PTPRU: marker via orthology, IEA based on Ptpru (Rno)
- KLK3: marker via orthology, IEA based on Klk1 (Rno)
- CSHL1: marker via orthology, IEA based on Gh1 (Rno)
- GJA1: implicated via orthology, IEA based on Gja1 (Rno)
- HMGCR: implicated, IMP PMID:15476492 | implicated via orthology, IEA based on Hmgcr (Rno)
- ARPC3 (actin related protein 2/3 complex subunit 3): marker, IEP PMID:26504501
- CYP2B6: marker via orthology, IEA based on Cyp2b1 (Rno)
- IL2: marker via orthology, IEA based on Il2 (Rno)
- ANXA2P2: marker via orthology, IEA based on Anxa2 (Rno)
- PCSK1: marker via orthology, IEA based on Pcsk1 (Rno)
- CMA1: marker via orthology, IEA based on Cma1 (Rno)
- UCP2: marker via orthology, IEA based on Ucp2 (Rno)
- MTHFR: marker via orthology, IEA based on Mthfr (Rno)
- PTPN22: implicated, IAGP PMID:18764813
- VLDLR: marker via orthology, IEA based on Vldlr (Rno)
- ABCB4: implicated via orthology, IEA based on Abcb4 (Rno)
- HTRA1: marker, IEP PMID:27411924
- TH: marker via orthology, IEA based on Th (Rno)
- PPARA: implicated via orthology, IEA based on Ppara (Mmu)
- GALP (galanin like peptide): marker via orthology, IEA based on Galp (Rno)
- RGN: marker via orthology, IEA based on Rgn (Rno)
- PPARG: marker via orthology, IEA based on Pparg (Rno)
- KLK1: marker via orthology, IEA based on Klk1 (Rno)
- CYP27B1: implicated via orthology, IEA based on Cyp27b1 (Rno)
- NOX4: marker via orthology, IEA based on Nox4 (Rno)
- MIR142: marker, IEP PMID:32544883
- ALDOB: marker via orthology, IEA based on Aldob (Rno)
- GPX3 (glutathione peroxidase 3): marker via orthology, IEA based on Gpx3 (Rno)
- AOC3 (amine oxidase copper containing 3): implicated via orthology, IEA based on Aoc3 (Rno)
- PECAM1: marker via orthology, IEA based on Pecam1 (Rno)
- TXNRD1: marker via orthology, IEA based on Txnrd1 (Rno)
- NT5E: marker via orthology, IEA based on Nt5e (Rno)
- TXNRD2: marker via orthology, IEA based on Txnrd2 (Rno)
- ABCB1: marker via orthology, IEA based on Abcb1a (Rno), Abcb1b (Rno) | implicated via orthology, IEA based on Abcb1a (Rno), Abcb1b (Rno)
- PDX1: implicated via orthology, IEA based on Pdx1 (Rno), pdx1 (Dre) | implicated, IMP PMID:17226789 | marker via orthology, IEA based on Pdx1 (Rno)
- IRS2: marker via orthology, IEA based on Irs2 (Rno)
- HCN3: marker via orthology, IEA based on Hcn3 (Rno)
- TNF: marker via orthology, IEA based on Tnf (Rno)
- GLCCI1: marker via orthology, IEA based on Glcci1 (Rno)
- ADK: marker via orthology, IEA based on Adk (Rno)
- ANGPT2: marker via orthology, IEA based on Angpt2 (Rno)
- UCK2: marker via orthology, IEA based on Uck2 (Rno)
- ESR1: marker via orthology, IEA based on Esr1 (Rno)
- TIMP1: implicated, IMP PMID:17192464 | marker, IEP PMID:19506087 | marker via orthology, IEA based on Timp1 (Rno)
- ADCYAP1: marker via orthology, IEA based on Adcyap1 (Rno)
- GLRX: marker via orthology, IEA based on Glrx (Rno)
- IL33: marker via orthology, IEA based on Il33 (Rno)
- FABP4: marker via orthology, IEA based on Fabp4 (Rno)
- FURIN: marker via orthology, IEA based on Furin (Rno)
- APOB: marker via orthology, IEA based on Apob (Rno) | marker, IEP PMID:2352345
- NEFM: marker via orthology, IEA based on Nefm (Rno)
- BDKRB1: marker via orthology, IEA based on Bdkrb1 (Rno)
- PON1: implicated, IMP PMID:18358245
- SERPINF1: marker via orthology, IEA based on Serpinf1 (Rno)
- KMT5C: marker via orthology, IEA based on Kmt5c (Rno)
- MAP2K3: marker via orthology, IEA based on Map2k3 (Rno)
- ABCC3: marker via orthology, IEA based on Abcc3 (Rno)
- IL4: marker via orthology, IEA based on Il4 (Rno)
- SLC29A1: marker via orthology, IEA based on Slc29a1 (Rno)
- PROM1: implicated via orthology, IEA based on Prom1 (Rno)
- SLC2A4: marker via orthology, IEA based on Slc2a4 (Rno)
- OSBP: implicated via orthology, IEA based on Osbp (Rno)
- GH2: marker via orthology, IEA based on Gh1 (Rno)
- CS: marker via orthology, IEA based on Cs (Rno)
- TXN2: marker via orthology, IEA based on Txn2 (Rno)
- ENTPD1: marker via orthology, IEA based on Entpd1 (Rno)
- UGT2B10: marker via orthology, IEA based on Ugt2b1 (Rno)
- ABCC2 (ATP binding cassette subfamily C member 2): marker via orthology, IEA based on Abcc2 (Rno)
- OPRK1 (opioid receptor kappa 1): marker via orthology, IEA based on Oprk1 (Rno)
- RHOA: implicated via orthology, IEA based on Rhoa (Rno)
- CBR1: marker via orthology, IEA based on Cbr1 (Rno)
- PTPN1: marker, IEP PMID:22688339
- CASP9: marker via orthology, IEA based on Casp9 (Rno)
- ASS1: marker via orthology, IEA based on Ass1 (Rno)
- MET: marker via orthology, IEA based on Met (Rno)
- PLN: marker via orthology, IEA based on Pln (Rno)
- VCAM1: marker via orthology, IEA based on Vcam1 (Rno)
- MIR7-3: implicated via orthology, IEA based on Mir7b (Rno)
- NR1I3: marker via orthology, IEA based on Nr1i3 (Rno)
- PNPLA3: implicated via orthology, IEA based on atgl-1 (Cel)
- KIF5B: marker via orthology, IEA based on Kif5b (Rno)
- UCHL5: marker via orthology, IEA based on Uchl5 (Rno)
- GJB6: marker via orthology, IEA based on Gjb6 (Rno)
- DCN: marker via orthology, IEA based on Dcn (Rno)
- ALAS1: marker via orthology, IEA based on Alas1 (Rno)
- GGT1: marker via orthology, IEA based on Ggt1 (Rno) | marker, IEP PMID:17888134
- AGER: marker, IEP PMID:23396398 | marker via orthology, IEA based on Ager (Rno)
- CARHSP1: marker via orthology, IEA based on Carhsp1 (Rno)
- HSPD1: marker via orthology, IEA based on Hspd1 (Rno)
- F11R: marker via orthology, IEA based on F11r (Rno)
- GRIN2B: marker via orthology, IEA based on Grin2b (Rno)
- ADRA1A (adrenoceptor alpha 1A): marker via orthology, IEA based on Adra1a (Rno)
- ITGB1: marker via orthology, IEA based on Itgb1 (Rno)
- TP53: marker via orthology, IEA based on Tp53 (Rno)
- SCNN1A (sodium channel epithelial 1 subunit alpha): marker via orthology, IEA based on Scnn1a (Rno)
- KCNA2 (potassium voltage-gated channel subfamily A member 2): marker via orthology, IEA based on Kcna2 (Rno)
- SCNN1B: marker via orthology, IEA based on Scnn1b (Rno)
- CACNG4: marker via orthology, IEA based on Cacng4 (Rno)
- GPX1: marker via orthology, IEA based on Gpx1 (Rno)
- TOMM70: marker via orthology, IEA based on Tomm70 (Rno)
- ATP5PF: marker via orthology, IEA based on Atp5pf (Rno)
- PNPLA5: implicated via orthology, IEA based on atgl-1 (Cel)
- SPP1: implicated via orthology, IEA based on Spp1 (Rno)
- ENPP1: implicated, IAGP PMID:21282363
- ACP5: marker via orthology, IEA based on Acp5 (Rno)
- FGF21: marker via orthology, IEA based on Fgf21 (Rno)
- HP: marker via orthology, IEA based on Hp (Rno) | marker, IEP PMID:12540619
- GNAT3 (G protein subunit alpha transducin 3): marker via orthology, IEA based on Gnat3 (Rno)
- SELP: implicated via orthology, IEA based on Selp (Rno)
- BCL2L1: implicated via orthology, IEA based on Bcl2l1 (Rno)
- GRIN1: marker via orthology, IEA based on Grin1 (Rno)
- NPY1R: marker via orthology, IEA based on Npy1r (Rno)
- ADSS1: marker via orthology, IEA based on Adss1 (Rno)
- CPB2: marker, IEP PMID:14983223
- PPARGC1A: marker via orthology, IEA based on Ppargc1a (Rno)
- KLK2: marker via orthology, IEA based on Klk1 (Rno)
- ATP2A3: marker via orthology, IEA based on Atp2a3 (Rno)
- CHAT: marker via orthology, IEA based on Chat (Rno)
- PTGIS: marker via orthology, IEA based on Ptgis (Rno)
- HBB: implicated, IDA PMID:34868942 | marker via orthology, IEA based on Hbb-bt (Rno) | implicated via orthology, IEA based on Hbb-b1 (Rno)
- CTSL (cathepsin L): marker via orthology, IEA based on Ctsl (Rno)
- SERPINA7: marker, IEP PMID:8742570
- KCNJ11: implicated, IAGP PMID:15292329 | marker via orthology, IEA based on Kcnj11 (Rno)
- MMP3: marker, IEP PMID:11159210
- GGT2P: marker via orthology, IEA based on Ggt1 (Rno)
- ABCG5: marker via orthology, IEA based on Abcg5 (Rno)
- HEY1: marker via orthology, IEA based on Hey1 (Rno)
- CFD: marker via orthology, IEA based on Cfd (Rno)
- GIP: marker via orthology, IEA based on Gip (Rno)
- IDE: marker via orthology, IEA based on Ide (Rno)
- NDUFS2: marker via orthology, IEA based on Ndufs2 (Rno)
- ACHE: marker via orthology, IEA based on Ache (Rno)
- UGT2B4: marker via orthology, IEA based on Ugt2b1 (Rno)
- LTBP1: marker via orthology, IEA based on Ltbp1 (Rno)
- SOD3: implicated, IDA PMID:12830380
- ADIPOQ: marker via orthology, IEA based on Adipoq (Rno)
- MT1X: marker via orthology, IEA based on Mt1a (Rno), Mt2 (Rno)
- MT1A: marker via orthology, IEA based on Mt1a (Rno), Mt2 (Rno)
- EEF2: marker via orthology, IEA based on Eef2 (Rno)
- NTRK1: marker via orthology, IEA based on Ntrk1 (Rno)
- ADM (adrenomedullin): marker via orthology, IEA based on Adm (Rno)
- AR: marker via orthology, IEA based on Ar (Rno)
- APRT: marker via orthology, IEA based on Aprt (Rno)
- NPPA: marker via orthology, IEA based on Nppa (Rno)
- HGF: marker, IEP PMID:16186340 | marker via orthology, IEA based on Hgf (Rno)
- BCKDHA: marker via orthology, IEA based on Bckdha (Rno)
- SLC28A3: implicated via orthology, IEA based on Slc28a3 (Rno)
- NR0B2: marker via orthology, IEA based on Nr0b2 (Rno)
- TNFRSF1B: implicated, IMP PMID:21481476
- PRKCD: marker via orthology, IEA based on Prkcd (Rno)
- ITGA2: implicated, IDA PMID:17466965
- PNPLA2: implicated via orthology, IEA based on atgl-1 (Cel)
- INSIG2: marker via orthology, IEA based on Insig2 (Rno)
- PDE3A: marker via orthology, IEA based on Pde3a (Rno)
- TFPI: marker, IEP PMID:8914465
- UMOD (uromodulin): marker via orthology, IEA based on Umod (Rno)
- MIR221: marker via orthology, IEA based on Mir221 (Rno)
- HMGCS1: marker via orthology, IEA based on Hmgcs1 (Rno)
- BMP7: implicated via orthology, IEA based on gbb (Dme)
- TLR4: marker, IEP PMID:19210958 | implicated, IAGP PMID:15632890 | marker via orthology, IEA based on Tlr4 (Rno)
- TGFB1: marker via orthology, IEA based on Tgfb1 (Rno) | marker, IEP PMID:27411924
- IGFBP4: marker via orthology, IEA based on Igfbp4 (Rno)
- HDAC1: marker via orthology, IEA based on Hdac1 (Rno)
- LPCAT1: marker via orthology, IEA based on Lpcat1 (Rno)
- CP: marker via orthology, IEA based on Cp (Rno)
- MAX: implicated via orthology, IEA based on mxl-3 (Cel)
- CCL2: implicated via orthology, IEA based on Ccl2 (Rno)
- CLU: marker via orthology, IEA based on Clu (Rno)
- MT1B: marker via orthology, IEA based on Mt2 (Rno)
- TNC (tenascin C): marker via orthology, IEA based on Tnc (Rno)
- IGF1R: implicated via orthology, IEA based on InR (Dme), daf-2 (Cel) | marker via orthology, IEA based on Igf1r (Rno) | marker, IEP PMID:27411924
- PRKG1: marker via orthology, IEA based on Prkg1 (Rno)
- IL10: marker via orthology, IEA based on Il10 (Rno) | marker, IEP PMID:22802947
- NOS1: implicated via orthology, IEA based on Nos1 (Rno)
- SCAP: marker via orthology, IEA based on Scap (Rno)
- DUSP1: marker via orthology, IEA based on Dusp1 (Rno)
- BGLAP: marker via orthology, IEA based on Bglap (Rno)
- EZH2: marker via orthology, IEA based on Ezh2 (Rno)
- EP300: implicated via orthology, IEA based on Ep300 (Rno)
- BTC: implicated, IDA PMID:14988244; IMP PMID:18388935
- HMGCS2: marker via orthology, IEA based on Hmgcs2 (Rno)
- SLC2A3: marker, IEP PMID:10086067 | marker via orthology, IEA based on Slc2a3 (Rno)
- SOD2: marker via orthology, IEA based on Sod2 (Rno)
- NOS2: marker via orthology, IEA based on Nos2 (Rno)
- AANAT: marker via orthology, IEA based on Aanat (Rno)
- HNF4A: marker via orthology, IEA based on Hnf4a (Rno)
- GSTT1: implicated, IAGP PMID:16002077
- SLC22A2: marker via orthology, IEA based on Slc22a2 (Rno)
- GHRHR: marker via orthology, IEA based on Ghrhr (Rno)
- PRKRA: marker via orthology, IEA based on Prkra (Rno)
- ERCC1: marker via orthology, IEA based on Ercc1 (Rno)
- GSR (glutathione-disulfide reductase): marker, IEP PMID:22540111 | marker via orthology, IEA based on Gsr (Rno)
- CASP8 (caspase 8): marker via orthology, IEA based on Casp8 (Rno)
- CTSV: marker via orthology, IEA based on Ctsl (Rno)
- VEGFA: marker via orthology, IEA based on Vegfa (Rno)
- UGT2B11: marker via orthology, IEA based on Ugt2b1 (Rno)
- ADCY3 (adenylate cyclase 3): marker via orthology, IEA based on Adcy3 (Rno)
- SLC19A2: implicated, IAGP PMID:10391221
- FOXO4: implicated via orthology, IEA based on daf-16 (Cel)
- GC: marker, IEP PMID:20054029 | marker via orthology, IEA based on Gc (Rno)
- CDKAL1: implicated, IAGP PMID:19741467
- MPO (myeloperoxidase): marker via orthology, IEA based on Mpo (Rno)
- ERCC4: marker via orthology, IEA based on Ercc4 (Rno)
- BAD: implicated via orthology, IEA based on Bad (Rno)
- NR1H3: marker via orthology, IEA based on Nr1h3 (Rno)
- INSRR: implicated via orthology, IEA based on InR (Dme), daf-2 (Cel)

Identifier: DOID:9351
Synonyms: diabetes
Parent terms: is a endocrine system disease; is a glucose metabolism disease
Child terms with annotated genes: Donohue syndrome (1); maturity-onset diabetes of the young (21); microcephaly, epilepsy, and diabetes syndrome (2); thiamine-responsive megaloblastic anemia syndrome (2); pancreatic hypoplasia-diabetes-congenital heart disease syndrome (1); Woodhouse-Sakati syndrome (1); gestational diabetes (57); prediabetes syndrome (16); neonatal diabetes mellitus (11); Diabetes Complications (221); type 2 diabetes mellitus (560); type 1 diabetes mellitus (194)
